# A-type (transient outward) potassium channel activity (GO:0005250)

Organism: Mus musculus
Source: miEAA, GO Annotations indirect mature

microRNAs (2):
- mmu-miR-1199-5p
- mmu-miR-34b-5p
